Gene list: Myo-Medullary Thymic Epithelial cell - Thoracic Thymus
Species: Homo sapiens
Database: Enrichr library HuBMAP ASCTplusB augmented 2022
Set type: marker genes of a cell type
Resource: https://hubmapconsortium.github.io/ccf-asct-reporter/

Genes (110):
ABCA9, ACACB, ACSM3, ACTA1, ADGRG2, AFAP1L2, ANKRD36, ANKRD36B, ANKRD36C, APOL4, BRICD5, C1QB, C1S, C2, CARD14, CATSPER2, CCDC146, CCL19, CCL21, CFC1, CTD-3088G3.8, CTSK, CXCL11, DCHS1, DGCR6,
DISC1, DISP2, DMRT2, EPB41L4A, EYS, FAM13A, FER1L5, FLT4, FOXN1, FRK, GALNT16, GDPD3, GOLM1, HEATR4, JRK, KLHL41, KRT14, KRT5, LEPR, LRIG2, LRRC37A2, LRRC37A3, LRRC37A4P, MEGF6, MIMS2,
MST1, MTARC1, MUC20, MYH3, MYL11, MYOG, NBPF12, NBPF14, NCCRP1, NEB, NFE2L3, NNAT, NPR2, PARD6G, PCDH12, PDXDC1, PLCD1, PLEKHA4, PODXL, PRX, PTGIS, RASEF, RGMA, RP11-124L9.2, RP11-226E21.4,
S100A14, SACK1F, SCEL, SERPINF1, SOX6, SV2B, SYNE4, TASOR2, TCTN2, TIMM23B, TNNI2, TNNT3, TPM2, TRANK1, TTN, UBD, ZNF154, ZNF264, ZNF383, ZNF417, ZNF436, ZNF438, ZNF525, ZNF543, ZNF544,
ZNF587B, ZNF605, ZNF765, ZNF782, ZNF785, ZNF805, ZNF808, ZNF814, ZNF839, ZNF91
